Compound: CARBAMIC ACID
Species: Homo sapiens
Database: DSigDB
Evidence: text mining of abstracts

Genes named with it (1):
- CFB (complement factor B): PMID 24320823, 23627764, 24897297, 24162236, 24677784, 24003832
